# Follicular lymphoma

Organism: Homo sapiens
Source: Enrichr library Rare Diseases AutoRIF Gene Lists
Set type: genes associated with a disease
Resource: https://amp.pharm.mssm.edu/geneshot/

Genes (105):
- PNP (purine nucleoside phosphorylase)
- MTOR (mechanistic target of rapamycin kinase)
- CXCL13 (C-X-C motif chemokine ligand 13)
- IL21R (interleukin 21 receptor)
- SYK (spleen associated tyrosine kinase)
- CXCR4 (C-X-C motif chemokine receptor 4)
- FOXP3 (forkhead box P3)
- CCND3 (cyclin D3)
- CD44 (CD44 molecule (IN blood group))
- CDKN2A (cyclin dependent kinase inhibitor 2A)
- TP53 (tumor protein p53)
- BCL2L11 (BCL2 like 11)
- TNF (tumor necrosis factor)
- BTK (Bruton tyrosine kinase)
- MUM1
- MKI67 (marker of proliferation Ki-67)
- TG (thyroglobulin)
- MARCO (macrophage receptor with collagenous structure)
- EZH2 (enhancer of zeste 2 polycomb repressive complex 2 subunit)
- CD4 (CD4 molecule)
- CD19 (CD19 molecule)
- CD28 (CD28 molecule)
- CD2 (CD2 molecule)
- C3 (complement C3)
- AICDA (activation induced cytidine deaminase)
- KIT (KIT proto-oncogene, receptor tyrosine kinase)
- EFS (embryonal Fyn-associated substrate)
- UCHL1 (ubiquitin C-terminal hydrolase L1)
- TET2 (tet methylcytosine dioxygenase 2)
- PDCD1 (programmed cell death 1)
- CR1 (complement C3b/C4b receptor 1 (Knops blood group))
- GAN (gigaxonin)
- LPL (lipoprotein lipase)
- NODAL (nodal growth differentiation factor)
- CXCR5 (C-X-C motif chemokine receptor 5)
- IL21 (interleukin 21)
- BAD (BCL2 associated agonist of cell death)
- IRF4 (interferon regulatory factor 4)
- CD34 (CD34 molecule)
- CREBBP (CREB binding lysine acetyltransferase)
- FCGR3A (Fc gamma receptor IIIa)
- CDKN1B (cyclin dependent kinase inhibitor 1B)
- POR (cytochrome p450 oxidoreductase)
- CD38 (CD38 molecule)
- MYD88 (MYD88 innate immune signal transduction adaptor)
- MCL1 (MCL1 apoptosis regulator, BCL2 family member)
- MALT1 (MALT1 paracaspase)
- CCR7 (C-C motif chemokine receptor 7)
- FH (fumarate hydratase)
- CD27 (CD27 molecule)
- TNFRSF14 (TNF receptor superfamily member 14)
- BCR (BCR activator of RhoGEF and GTPase)
- PML (PML nuclear body scaffold)
- MDM2 (MDM2 proto-oncogene)
- STAT3 (signal transducer and activator of transcription 3)
- CD5 (CD5 molecule)
- CD22 (CD22 molecule)
- BAX (BCL2 associated X, apoptosis regulator)
- PAX5 (paired box 5)
- CD55 (CD55 molecule (Cromer blood group))
- BRAF (B-Raf proto-oncogene, serine/threonine kinase)
- ICOS (inducible T cell costimulator)
- TCL1A (TCL1 family AKT coactivator A)
- MEF2B (myocyte enhancer factor 2B)
- HP (haptoglobin)
- CCND1 (cyclin D1)
- CD86 (CD86 molecule)
- CXCL12 (C-X-C motif chemokine ligand 12)
- NRM (nurim)
- SCT (secretin)
- KMT2D (lysine methyltransferase 2D)
- IL4 (interleukin 4)
- CD79A (CD79a molecule)
- TLE5 (TLE family member 5, transcriptional modulator)
- IL10 (interleukin 10)
- CD7 (CD7 molecule)
- CD163 (CD163 molecule)
- ITCH (itchy E3 ubiquitin protein ligase)
- MTHFR (methylenetetrahydrofolate reductase)
- POLE (DNA polymerase epsilon, catalytic subunit)
- CD79B (CD79b molecule)
- MYC (MYC proto-oncogene, bHLH transcription factor)
- BCL2L1 (BCL2 like 1)
- CD68 (CD68 molecule)
- CD52 (CD52 molecule)
- ALK (ALK receptor tyrosine kinase)
- REL (REL proto-oncogene, NF-kB subunit)
- PCNA (proliferating cell nuclear antigen)
- CD1A (CD1a molecule)
- CASP8 (caspase 8)
- BCL6 (BCL6 transcription repressor)
- PTEN (phosphatase and tensin homolog)
- ATM (ATM serine/threonine kinase)
- CASP3 (caspase 3)
- LMO2 (LIM domain only 2)
- RHOA (ras homolog family member A)
- FOXP1 (forkhead box P1)
- CD40 (CD40 molecule)
- FAS (Fas cell surface death receptor)
- BCL2 (BCL2 apoptosis regulator)
- ICAM1 (intercellular adhesion molecule 1)
- CDKN1A (cyclin dependent kinase inhibitor 1A)
- MVD (mevalonate diphosphate decarboxylase)
- BCL10 (BCL10 immune signaling adaptor)
- CD80 (CD80 molecule)
